BENZOTHIAZYL DISULFIDE
Homo sapiens, DGIdb

Targets (4):
- NFE2L2 (NFE2 like bZIP transcription factor 2): DTC
- HSD17B10 (hydroxysteroid 17-beta dehydrogenase 10): DTC
- HPGD (15-hydroxyprostaglandin dehydrogenase): DTC
- ALDH1A1 (aldehyde dehydrogenase 1 family member A1): DTC
